Transcription factor: ZNF79 (zinc finger protein 79)
Species: Homo sapiens
Database: ChEA3 tissue library, hematopoietic
Content: genes co-expressed with the factor in samples of this tissue

Co-expressed genes (300):
MTCO1P20, RP11-96L14.8, RP11-137L10.5, RP11-102D18.1, ASS1P2, RP11-108A14.2, RP11-792A8.1, AC073850.6, CST9L, RP11-576N17.3, RP1-59B16.1, RP11-458I4.2, PGLYRP4, RP11-200A13.3, WBP2P1, OR2G1P, RP6-43L17.1, RP11-49E18.1, CPLANE2, AC006116.22, STEAP1B, CTSE, SAMM50P1, KCNK1, MSANTD3-TMEFF1,
ZBTB9, TTK, MTCO2P20, ST6GALNAC1, NEDD8-MDP1, CAST, HK1, ABCB10, AC083875.2, RP11-179D22.1, AC016292.3, ATP7A, BRPF3, ABCC6P2, HBG2, ZNF41, TFDP1, RP11-30L15.4, FAM27B, RP11-467L19.8, EPB41, ADD2, PAN2, YBX2, RACGAP1,
TMEM63B, RP11-345J4.1, KIF15, CPOX, SH3TC2, A4GALT, SLC25A15, EGLN2, SH3BP5L, ANK1, RPL17P41, SPTA1, SORBS1, PRPS1, MSL3B, LCT, DOLPP1, AHSP, PI4K2A, RHAG, TTLL11, NUTM2D, ZNF777, YBX1, SLC7A1,
NUTM2A, PLIN2, UFSP1, VN1R42P, UBR4, WNK1, DLGAP5, BMP2K, KEL, MOB3C, PALB2, HIRA, KLF1, CTAGE3P, NUDT4B, NUDT4P2, MESP1, MGAT3, SRXN1, HCG9P5, GYPA, EIF2AK1, DPY19L1, HNRNPK, ELK1,
GYPC, EIF4G1, LBR, H3C11, ZBTB39, RP11-368P15.1, CTNNAL1, MKI67, GARS1, RAB23, ODC1, CLTC, RP11-562I5.1, SLC36A1, WDR82, CCNA2, POMGNT2, CLPTM1, HDGF, WBP1LP2, IKBKGP1, TFRC, EPB42, HERC2P2, NEURL4,
NCAPH, RPL10AP1, ANO7L1, TMPPE, TLCD4, PICALM, SRSF1, FDXR, GHITM, H4C5, UBTF, SLC1A5, MGAT2, SLC39A8, ATP6V1E2, CA1, RP11-621H8.2, CANX, NUTM2B, CDK1, ELOVL1, NCEH1, KIFC1, SPTB, POLR2A,
NOP9, H2AC12, LARP1, CARM1, RIMBP3, LDB1, SLC22A23, CTD-2331H12.8, RP11-301M17.1, ZBTB12BP, CCDC51, CDC34, GPR179, CCT5, CLCN4, RUMY3, ATG16L1, DCAF15, KIF20A, PSMD1, CFAP77, GLRX5, RHCE, AP2B1, METTL13,
TRAF3, RP11-723O4.6, USP5, C11orf42, CTD-2272G21.2, HNRNPAB, SLC4A1, RPS17, TOP1, FAM89A, FZR1, ZSWIM3, GTF2H4, RP11-181C21.4, SLC38A5, EIF4G2, RP11-724O16.1, SLC45A4, IFRD2, HASPIN, OXNAD1, SNRNP200, ERI2, RPL6, EIF4H,
SLC25A37, PLPP4, CCNB1, RUMY1, CSDE1, TPX2, SENP3, CCDC71L, SCYL1, STRADB, DCAF5, USP20, ARHGAP23, MTOR, UBXN10, ALAS2, TRAK2, POLDIP2, CICP16, RAN, CALM3, SEC61A1, HMMR, ZNF653, HNRNPUL2-BSCL2,
TMEM250, DDB1, ARHGEF2, EIF3A, TUBB2A, MFN2, PRDX3P2, GNS, CHTF8, HNRNPM, RAB6B, ANAPC10P1, WDR81, H4C13, IFT122, YKT6, RPL4, APOBEC3B, SERPINH1P1, KDM5C, MAZ, GLUL, CTB-60B18.10, ABHD5, RP11-493G17.4,
ASB9P1, SLC35B2, SND1, C6orf47, TAF15, NDOR1, G3BP1, PHRF1, TRIM10, BSG, AARS1, SLC7A5, EPOR, PKLR, ANAPC2, TYW1, SLC6A8, ITIH2, ANP32A, HDLBP, HPS6, STX18, VCP, CNOT3, SLC2A1,
AC090945.1, CGB3, OR8G5, TET3, RP11-564D11.3, SLC10A7, FCRLB, EIF4A1, PRMT3, ZNF646, PIM1, SPAG17, RP11-511H9.3, RP4-714D9.4, LRRC59, FREY1, SAFB, RPL22, RPN1, SF3A1, OR2L3, MINPP1, MTAPP1, AC018641.7, CMAS
